Set: regulation of cellular localization (GO:0060341)
Species: Drosophila melanogaster
Database: FlyEnrichr library GO Biological Process 2018
Set type: genes annotated to a Gene Ontology biological process

Genes (22):
- Frq2 (Frequenin 2)
- Gos28 (Golgi SNARE, 28 kDa)
- Dys (Dystrophin)
- GluRIIA (Glutamate receptor IIA)
- cpx (complexin)
- gbb (glass bottom boat)
- Mctp (Multiple C2 domain and transmembrane region protein)
- Cnx99A (Calnexin 99A)
- aurA (aurora A)
- CG4960 (uncharacterized protein)
- Exn (Ephexin)
- nemy (no extended memory)
- klar (klarsicht)
- east (enhanced adult sensory threshold)
- cac (cacophony)
- Mgtor (Megator)
- CASK (CASK)
- par-6 (par-6)
- Nup358 (Nucleoporin 358kD)
- twit (target of wit)
- Frq1 (Frequenin 1)
- Syt4 (Synaptotagmin 4)
